microRNA set: CCDC175
Species: Homo sapiens
Database: miEAA, NPInter mature

microRNAs (3):
- hsa-miR-143-3p
- hsa-miR-613
- hsa-miR-493-5p
